Structure: V3R.papp
Species: Caenorhabditis elegans
Database: WormBase anatomy annotations
Description: post-embryonic cell of pedigree V3R.papp
Identifier: WBbt:0007428
Parent terms: is a post-embryonic cell

Genes expressed here (1):
- lin-42 (PAS domain-containing protein;Period protein homolog lin-42): WBPaper00003729
